negative regulation of reproductive process (GO:2000242)
Caenorhabditis elegans, WormEnrichr library GO Biological Process AutoRIF Predicted zscore

Set type: genes predicted for the term from their co-expression with genes already linked to it

Genes (200):
uig-1, sad-1, camt-1, unc-3, cka-2, tax-6, plx-2, daf-19, K09F5.6, H11E01.3, inx-1, Y73F8A.5, unc-49, ddr-1, F25F8.1, ast-1, unc-53, syd-9, tag-278, nlr-1, mdl-1, ncam-1, pitp-1, B0353.1, cpna-5,
clc-8, smp-1, che-2, F14B8.5, C08G9.2, hlb-1, jnk-1, unc-44, kin-2, plc-1, ptp-3, vab-1, cgef-1, max-1, vab-3, egl-44, mapk-15, C11E4.6, cmk-1, unc-83, mpz-1, zoo-1, ttyh-1, frm-3, zfp-1,
Y64G10A.7, syd-1, zig-8, H10E21.5, unc-10, agr-1, dyc-1, unc-41, rhgf-1, Y67D8C.9, unc-11, acy-1, rig-3, exc-5, lntl-1, F43B10.1, unc-43, soc-2, shn-1, dyn-1, W05B5.1, zfh-2, rrc-1, gpb-1, egl-19,
egl-13, zag-1, syg-2, Y54G2A.26, C35E7.4, dip-2, B0198.3, unc-51, daf-5, slo-1, syg-1, K02A6.3, gogo-1, ptp-1, dnbp-1, lin-17, inx-12, tmc-2, kin-29, acy-3, tol-1, asd-2, jip-1, aat-3, inx-10,
par-1, gfrl-1, spv-1, cdh-9, sup-12, unc-73, F53C3.5, unc-103, magi-1, lgc-39, twf-2, exc-7, rig-1, C29H12.6, cdh-1, F07A5.4, swip-10, unc-34, F32B5.7, ddr-2, Y34B4A.4, K05F1.6, ZK287.1, unc-9, unc-1,
cutl-26, rpm-1, aex-3, dma-1, pry-1, lin-59, miz-1, nep-21, madd-2, cdk-14, lrch-1, dep-1, unc-79, Y43F8C.3, gsa-1, toe-4, fmil-1, jac-1, unc-36, egl-30, T28D6.4, F28E10.1, R03H10.2, nrx-1, tpa-1,
ret-1, prmn-1, pag-3, gid-2, T13H5.1, F07C6.4, rpy-1, efn-2, ZK265.7, ceh-6, fln-2, rgs-6, nhr-14, rgs-1, tmem-184, unc-2, F54E4.3, unc-70, unc-115, W03G11.4, tbc-7, mig-39, ccb-1, bam-2, jph-1,
hda-4, unc-86, atgp-1, hlh-30, F47G4.4, cdh-3, stn-2, dmd-6, hif-1, frm-7, sma-9, ikb-1, bug-1, lad-2, apl-1, peb-1, Y9C2UA.1, ldb-1, F26F12.3, F42C5.9, ttx-1, sup-37, unc-14, sem-4, unc-16
